# abnormal motor neuron innervation pattern

Organism: Mus musculus
Source: Mouse Genome Informatics, Mammalian Phenotype annotations of single-gene genotypes

any changes in the placement, morphology or number of motor nerve fibers to an effector motor tissue, or failure of refinement of neuronal connections during development

Genes whose perturbation gives this phenotype (28):
- Alcam (activated leukocyte cell adhesion molecule): Alcam<tm1Jawe>/Alcam<tm1Jawe> PMID:15345243
- Als2 (alsin Rho guanine nucleotide exchange factor): Als2<tm1Jei>/Als2<tm1Jei> PMID:16321985
- Chat (choline O-acetyltransferase): Chat/Slc18a3<tm1.1Vpra>/Chat/Slc18a3<tm1.1Vpra> PMID:19635813
- Chn1 (chimerin 1): Chn1<Gt714Lex>/Chn1<Gt714Lex> PMID:17785183
- Dync1h1 (dynein cytoplasmic 1 heavy chain 1): Dync1h1<Loa>/Dync1h1<Loa> PMID:12730604; Dync1h1<Loa>/Dync1h1<+> PMID:12730604
- Efnb3 (ephrin B3): Efnb3<tm1Nwg>/Efnb3<tm1Nwg> PMID:12649481
- Epha4 (Eph receptor A4): Epha4<tm1Kldr>/Epha4<tm1Kldr> PMID:12649481; Epha4<Gt(PST038)Byg>/Epha4<tm1Kldr> PMID:12649481
- Erbb2 (erb-b2 receptor tyrosine kinase 2): Erbb2<tm1Haus>/Erbb2<tm1Haus> PMID:7477377
- Erbb4 (erb-b2 receptor tyrosine kinase 4): Erbb4<tm1Grl>/Erbb4<tm1Grl> PMID:7477376
- Etv4 (ets variant 4): Etv4<tm1Arbr>/Etv4<tm1Arbr> PMID:12372283
- Fbxo45 (F-box protein 45): Fbxo45<tm1Kei>/Fbxo45<tm1Kei> PMID:19398581
- Gan (giant axonal neuropathy): Gan<tm1Jpj>/Gan<tm1Jpj> PMID:18680552
- Gdnf (glial cell line derived neurotrophic factor): Gdnf<tm1Rosl>/Gdnf<tm1Rosl> PMID:18305247
- Gfra1 (glial cell line derived neurotrophic factor family receptor alpha 1): Gfra1<tm3Jmi>/Gfra1<tm3Jmi> PMID:18305247
- Isl2 (insulin related protein 2 (islet 2)): Isl2<tm3.1(Mnx1-Lhx3)Slp>/Isl2<+> PMID:10952312
- Mapt (microtubule-associated protein tau): Mapt<tm2.1(FUS)Neas>/Mapt<+> PMID:26842965; Mapt<tm3.1(FUS)Neas>/Mapt<+> PMID:26842965
- Met (met proto-oncogene, receptor tyrosine kinase): Met<tm2Kln>/Met<tm2Kln> PMID:11430831
- Musk (muscle, skeletal, receptor tyrosine kinase): Musk<tm1Gdy>/Musk<tm1Gdy> PMID:8653786
- Nkx2-9 (NK2 homeobox 9): Nkx2-9<tm1Jlck>/Nkx2-9<tm1Jlck> PMID:22399681
- Nrg1 (neuregulin 1): Nrg1<tm1Lwr>/Nrg1<tm1Lwr> PMID:10707974
- Ret (ret proto-oncogene): Ret<tm2.1Heno>/Ret<tm2.1Heno> PMID:18305247; Ret<tm1Heno>/Ret<tm1Heno> PMID:18305247; Ret<tm12(RET)Jmi>/Ret<tm12(RET)Jmi> PMID:18305247; 1 more
- Sema3e (sema domain, immunoglobulin domain (Ig), short basic domain, secreted, (semaphorin) 3E): Sema3e<tm1(cre/ERT2)Arbr>/Sema3e<tm1(cre/ERT2)Arbr> PMID:19421194
- Slc18a3 (solute carrier family 18 (vesicular monoamine), member 3): Chat/Slc18a3<tm1.1Vpra>/Chat/Slc18a3<tm1.1Vpra> PMID:19635813
- Slc5a7 (solute carrier family 5 (choline transporter), member 7): Slc5a7<tm1Rbl>/Slc5a7<tm1Rbl> PMID:15173594
- Sod1 (superoxide dismutase 1, soluble): Sod1<m1H>/Sod1<m1H> PMID:25468678
- Stmn2 (stathmin-like 2): Stmn2<em1Jmi>/Stmn2<em1Jmi> PMID:35767949
- Tardbp (TAR DNA binding protein): Tardbp<tm1.1Neas>/Tardbp<tm1.1Neas> PMID:30625319; Tardbp<tm2.1Neas>/Tardbp<tm2.1Neas> PMID:30625319
- Top2b (topoisomerase (DNA) II beta): Top2b<tm1Jcw>/Top2b<tm1Jcw> PMID:10615047

Further genes annotated to more specific terms (9):
Clip3, Unc5c, Srrm4, Lmnb1, Chrng, Ecel1, Cpeb4, Stac3, Clp1

Identifier: MP:0000940
Synonyms: abnormal motoneuron innervation; abnormal motor neuron projections
Parent terms: is a abnormal motor neuron morphology; is a abnormal innervation
Child terms with annotated genes: abnormal phrenic nerve innervation pattern to diaphragm (11)
